Organism: Homo sapiens
Source: Gene Ontology annotations
Aspect: molecular function
Evidence codes: IPI physical interaction

Complexes and other annotated entities (1):
- Follicle-stimulating hormone complex: enables, IPI PMID:15662415

GO term: follicle-stimulating hormone receptor binding
Binding to a follicle-stimulating hormone receptor.
Identifier: GO:0031762
Synonyms: follicle stimulating hormone receptor binding; FSH receptor binding
Parent terms: is a G protein-coupled receptor binding
